Organism: Homo sapiens
Source: Enrichr library PFOCR Pathways 2023
Set type: genes read from a pathway figure of a published paper
Resource: https://pfocr.wikipathways.org/

Genes (9):
- CDH1 (cadherin 1)
- FUS (FUS DNA/RNA binding protein)
- GSK3B (glycogen synthase kinase 3 beta)
- ILK (integrin linked kinase)
- SHH (sonic hedgehog signaling molecule)
- SMO (smoothened, frizzled class receptor)
- SNAI1 (snail family transcriptional repressor 1)
- SUFU (SUFU negative regulator of hedgehog signaling)
- ZEB1 (zinc finger E-box binding homeobox 1)

Gene set: PMC4851164 F7
Study: PMC4851164
